# UGUGGGG

Organism: Homo sapiens
Source: miEAA, miRBase Seed family mature

microRNAs (1):
- hsa-miR-6796-5p
